Structure: islet
Species: Danio rerio
Database: Alliance of Genome Resources curated wild-type expression
Description: Portion of tissue composed of a group of cells in the pancreas producing insulin, glucagon and somatostatin. Part of the endocrine pancreas.
Identifier: ZFA:0005755
Parent terms: is a anatomical entity; is a portion of tissue; part of endocrine pancreas
Child terms with annotated genes: primary islet (9)
Aspect: zebrafish anatomy

Genes expressed here (6):
- pdx1 (pancreatic and duodenal homeobox 1): (Larval:Protruding-mouth, RNA in situ) PMID:30428031; (Pharyngula:Prim-15, RNA in situ) PMID:30428031; 2 more
- hhex (hematopoietically expressed homeobox): (Pharyngula:Prim-15, RNA in situ) PMID:30428031; (Pharyngula:Prim-25, RNA in situ) PMID:30428031
- ins (preproinsulin): (Larval:Protruding-mouth, RNA in situ) PMID:30428031; (Larval:Protruding-mouth, RNA in situ) PMID:23021545; 2 more
- dkk3b (dickkopf WNT signaling pathway inhibitor 3b): (Pharyngula:Prim-25, RNA in situ) PMID:21889616; (Pharyngula:Prim-5, RNA in situ) PMID:21889616; 2 more
- gck (glucokinase (hexokinase 4)): (Larval:Day 6, RNA in situ) PMID:39580550; (Larval:Day 5, RNA in situ) PMID:39580550; 1 more
- tnfa (tumor necrosis factor a (TNF superfamily, member 2)): (Hatching:Pec-fin, RT-PCR) PMID:33355143

Further genes annotated to more specific terms (6):
- fhl1b (four and a half LIM domains 1b)
- foxa2 (forkhead box A2)
- isl1a (ISL LIM homeobox 1a)
- mnx1 (motor neuron and pancreas homeobox 1)
- neurod1 (neuronal differentiation 1)
- tcf7l2 (transcription factor 7 like 2)
